Structure: apterous-expressing neuron of the lateral cluster of the thorax
Species: Drosophila melanogaster
Database: Alliance of Genome Resources curated wild-type expression
Description: Primary interneuron that expresses apterous and is found in a relatively lateral position within an embryonic or larval thoracic neuromere (Lundgren et al., 1995). There are four of these neurons per thoracic hemisegment and they are born at the end of the primary lineage of NB5-6T, with Ap1 generated at stage 13, followed by Ap2, Ap3 and Ap4 (Baumgardt et al., 2007; Baumgardt et al., 2009). They are generated directly from the neuroblast, without a ganglion mother cell intermediate (Baumgardt et al., 2009).
Identifier: FBbt:00110868
Synonyms: Ap cluster; ap cluster; Ap cluster neuron
Parent terms: is a larval thoracic NB5-6 primary interneuron
Child terms with annotated genes: apterous-expressing neuron of the lateral cluster of the thorax Ap1 (10); apterous-expressing neuron of the lateral cluster of the thorax Ap2 (2); apterous-expressing neuron of the lateral cluster of the thorax Ap3 (2); apterous-expressing neuron of the lateral cluster of the thorax Ap4 (16)

Genes expressed here (9):
- ap (apterous): (embryonic stage 13, in situ reporter) PMID:23633512; (embryonic stage 15, in situ reporter) PMID:23633512; 1 more
- cas (castor): (embryonic stage 16, immunohistochemistry) PMID:23633512
- eya (eyes absent): (embryonic stage 17, immunohistochemistry) PMID:22241838; (embryonic stage 17, immunohistochemistry) PMID:23633512; 3 more
- grh (grainy head): (embryonic stage 16, immunohistochemistry) PMID:23633512
- kn (knot): (embryonic stage 16, immunohistochemistry) PMID:23633512
- lbe (ladybird early): (embryonic stage 14, in situ reporter) PMID:23633512; (embryonic stage 15, in situ reporter) PMID:23633512; 2 more
- nab (nab): (embryonic stage 16, immunohistochemistry) PMID:23633512
- sqz (squeeze): (embryonic stage 16, immunohistochemistry) PMID:23633512
- svp (seven up): (embryonic stage 16, immunohistochemistry) PMID:23633512

Further genes annotated to more specific terms (14):
amon dac dimm Dop1R1 FMRFa klu Lk6 Mad Nplp1 Pal1 Pal2 Phm RapGAP1 zfh1
